Gene list: LCK
Organism: Homo sapiens
Source: Enrichr library KEA 2015
Set type: substrates of a kinase
Resource: http://amp.pharm.mssm.edu/Enrichr

Genes (96):
- LCK (LCK proto-oncogene, Src family tyrosine kinase)
- PTPN6 (protein tyrosine phosphatase non-receptor type 6)
- NFKBIA (NFKB inhibitor alpha)
- DAPP1 (dual adaptor of phosphotyrosine and 3-phosphoinositides 1)
- CD247 (CD247 molecule)
- LPP (LIM domain containing preferred translocation partner in lipoma)
- PLCG2 (phospholipase C gamma 2)
- SH2B3 (SH2B adaptor protein 3)
- ADAM17 (ADAM metallopeptidase domain 17)
- ELP3 (elongator acetyltransferase complex subunit 3)
- CCDC50 (coiled-coil domain containing 50)
- MAPK14 (mitogen-activated protein kinase 14)
- EZR (ezrin)
- PVR (PVR cell adhesion molecule)
- STAT1 (signal transducer and activator of transcription 1)
- CD5 (CD5 molecule)
- YES1 (YES proto-oncogene 1, Src family tyrosine kinase)
- ABL1 (ABL proto-oncogene 1, non-receptor tyrosine kinase)
- DOK1 (docking protein 1)
- MAPK3 (mitogen-activated protein kinase 3)
- RET (ret proto-oncogene)
- CTLA4 (cytotoxic T-lymphocyte associated protein 4)
- FLT3 (fms related receptor tyrosine kinase 3)
- GABRG2 (gamma-aminobutyric acid type A receptor subunit gamma2)
- SLC4A1 (solute carrier family 4 member 1 (Diego blood group))
- PTEN (phosphatase and tensin homolog)
- SH2D2A (SH2 domain containing 2A)
- PRKCD (protein kinase C delta)
- SLC25A4 (solute carrier family 25 member 4)
- INPP5D (inositol polyphosphate-5-phosphatase D)
- VAV1 (vav guanine nucleotide exchange factor 1)
- TYROBP (transmembrane immune signaling adaptor TYROBP)
- HGS (hepatocyte growth factor-regulated tyrosine kinase substrate)
- PRDX1 (peroxiredoxin 1)
- LIME1 (Lck interacting transmembrane adaptor 1)
- CD79B (CD79b molecule)
- SPTAN1 (spectrin alpha, non-erythrocytic 1)
- WAS (WASP actin nucleation promoting factor)
- CD33 (CD33 molecule)
- MED28 (mediator complex subunit 28)
- SOCS3 (suppressor of cytokine signaling 3)
- PECAM1 (platelet and endothelial cell adhesion molecule 1)
- PLCG1 (phospholipase C gamma 1)
- STAT5A (signal transducer and activator of transcription 5A)
- ESR1 (estrogen receptor 1)
- GAPDH (glyceraldehyde-3-phosphate dehydrogenase)
- CHN2 (chimerin 2)
- JAK3 (Janus kinase 3)
- ERBB3 (erb-b2 receptor tyrosine kinase 3)
- CBL (Cbl proto-oncogene)
- ITGB2 (integrin subunit beta 2)
- G3BP1 (G3BP stress granule assembly factor 1)
- TACC1 (transforming acidic coiled-coil containing protein 1)
- ACAP2 (ArfGAP with coiled-coil, ankyrin repeat and PH domains 2)
- EFS (embryonal Fyn-associated substrate)
- EPHA3 (EPH receptor A3)
- FYN (FYN proto-oncogene, Src family tyrosine kinase)
- PSTPIP1 (proline-serine-threonine phosphatase interacting protein 1)
- ADAM15 (ADAM metallopeptidase domain 15)
- SLAMF1 (signaling lymphocytic activation molecule family member 1)
- STAT2 (signal transducer and activator of transcription 2)
- DGKA (diacylglycerol kinase alpha)
- ITK (IL2 inducible T cell kinase)
- FOXP3 (forkhead box P3)
- RASA1 (RAS p21 protein activator 1)
- ACLY (ATP citrate lyase)
- KIT (KIT proto-oncogene, receptor tyrosine kinase)
- ZAP70 (zeta chain of T cell receptor associated protein kinase 70)
- INPPL1 (inositol polyphosphate phosphatase like 1)
- DEF6 (DEF6 guanine nucleotide exchange factor)
- CD34 (CD34 molecule)
- PIK3R1 (phosphoinositide-3-kinase regulatory subunit 1)
- ABL2 (ABL proto-oncogene 2, non-receptor tyrosine kinase)
- CD3E (CD3 epsilon subunit of T-cell receptor complex)
- HLA-B (major histocompatibility complex, class I, B)
- SRC (SRC proto-oncogene, non-receptor tyrosine kinase)
- VAV2 (vav guanine nucleotide exchange factor 2)
- ACP1 (acid phosphatase 1)
- SYK (spleen associated tyrosine kinase)
- CCDC88A (coiled-coil and HOOK domain protein 88A)
- PRKCQ (protein kinase C theta)
- BTK (Bruton tyrosine kinase)
- SSBP3 (single stranded DNA binding protein 3)
- SHC1 (SHC adaptor protein 1)
- IL2RB (interleukin 2 receptor subunit beta)
- FYB1 (FYN binding protein 1)
- PPP2CA (protein phosphatase 2 catalytic subunit alpha)
- FLNB (filamin B)
- MAPK1 (mitogen-activated protein kinase 1)
- ITSN2 (intersectin 2)
- CD28 (CD28 molecule)
- ZNF264 (zinc finger protein 264)
- MGRN1 (mahogunin ring finger 1)
- JAK1 (Janus kinase 1)
- LCP2 (lymphocyte cytosolic protein 2)
- SIGLEC10 (sialic acid binding Ig like lectin 10)
